Phenotype: Cor triatriatum sinister
Species: Homo sapiens
Database: Human Phenotype Ontology gene annotations
Description: A developmental anomaly of the heart characterized by the presence of three atria because the left atrium is divided by an abnormal septum.
Identifier: HP:0031134
Parent terms: is a Cor triatriatum

Genes with this phenotype in their diseases (2):
- MYRF (myelin regulatory factor): cardiac-urogenital syndrome (OMIM:618280, 1/2)
- TBX5 (T-box transcription factor 5): Holt-Oram syndrome (OMIM:142900, 1/1)
